Organism: Homo sapiens
Source: ChEA3 tissue library, colon
Content: genes co-expressed with the factor in samples of this tissue

Co-expressed genes (300):
ZNF283, ZNF766, AGO3, USP49, ZNF483, ZNF431, DDX19A, DFFA, SBF2, ZBTB8A, XPNPEP3, USP33, RP11-586D19.1, ADAMTSL3, RAD51D, CA5A, LRCH3, KIAA1328, TMEM212, STK3, ZNF8, CCDC150, CFAP54, ZNF554, ZNF70,
SCAI, ZNF567, ZNF850, TRUB2, TRIM72, KPNA5, ASTN2, TYW5, ZNF543, CCDC158, IRGQ, HELB, TMEM120B, ZNF765, RNF115, PDP2, WDR31, MMS22L, RPS6KA5, METTL21A, ABRAXAS1, NRDE2, ZNF714, LRIG2, SMAD2,
ZNF7, RP11-307A17.2, TMEM45A, DLEU1, ZNF778, TMEM192, ZNF713, ZNF724, SKA1, GPALPP1, LCA5L, MAB21L3, DNAL1, ZNF490, DNTTIP2, SLC35E3, TSPAN10, TBC1D32, ZNF19, LYRM4, TMEM182, GEMIN6, ZNF788P, ATP6V0A2, NEDD4,
CEP76, CSPG4P12, PTGR2, MTO1, RPP14, ICE2, SLC60A2, ZNF562, C15orf40, MPV17L, ZNF347, ATXN3, GNB5, ASB3, YIPF4, LRRC57, ZNF793, RBM28, WDPCP, ZNF383, PDE12, NOL9, ODF2L, ZNF506, ZNF426,
GRAMD4P3, MORC4, MOCS3, ZNF891, SFT2D2, ZNF169, TYRO3, RPGRIP1L, TAF8, FAM227A, ZNF26, ZNF519, AC004813.1, RPAIN, ZBTB8B, CHAF1B, ZNF101, NME7, PIAS2, LRP2BP, AP4S1, TRIM41, RP11-47I22.4, ZNF621, ZNF791,
FAM153CP, ZNF665, GOLGA8R, RP11-10O17.1, ZNF264, SCAND2P, AC016712.1, GABPB2, CCDC125, AC156455.2, XRCC2, CROCCP3, MIR9-1HG, ZNF639, FBXO22, CFAP97D1, AC110926.4, MLANA, RPAP2, IMPG2, FSIP2, ESCO2, CYSLTR1, LRRC37A9P, CFAP418,
DDHD2, ZNF527, BLOC1S6, FAM228B, ZNF445, ZNF385C, MIPOL1, RP11-111M22.2, FTO, SEPTIN7P2, ZNF557, AS3MT, INTS6, ZC3H8, PGBD4, METTL8, ZNF969P, RP11-44D5.1, ZNF470, ZBTB37, ZNF556, SLC2A11, MYLK3, ZNF121, KCNB1,
ACBD7, KIAA1958, CFAP92, MED17, MED28, WTIP, KNOP1, PPIP5K2, SCD5, USP8, SLC9A7, DNAJC10, TMEM116, ORC4, P2RX5-TAX1BP3, TMEM67, ATP9B, GSTO2, OPA3, ANKLE2, ZSCAN30, DNAAF1, CFAP74, SAG, HTN3,
RP11-536C10.3, FEM1A, EYS, SEPTIN14, ZNF620, SLC36A2, CTD-2521M24.4, CRX, SVOP, TTC7B, TRAPPC2, LYRM7, DDHD1, ZNF738, CNKSR3, ZNF549, ADCY2, FCF1, GMEB1, ZCCHC4, AF111168.1, ZC3H14, AC109486.1, EXOSC6, INTU,
OR7D2, PNPT1, ZGRF1, PSMD9, AC017081.1, AC017081.3, ZNF382, FRK, SOD2, SLC27A5, KAT7, ZBTB25, PGM5P2, LIN28A, OLA1P3, NPFFR1, IFT81, RP11-124L9.2, PUS7L, IFT22, IGHVII-30-43, TERF1, ADGRG2, ZNF670-ZNF695, CYB5R5,
PTCD2, ICA1L, AC025335.1, SHISA9, TEX9, FBXO27, ARSG, HOGA1, WDR73, CEACAM22P, SLC25A16, RP11-124D2.7, ARIH1, SEC14L6, AC005176.2, TCTN2, FRRS1L, KCNG4, RP11-646I6.3, AL136097.1, TCEANC2, CA5B, FUT8, C5AR2, SSTR2,
STAC2, RNFT2, TBC1D8B, FAM241A, CYP3A43, RILPL2, ST3GAL2, ZFP14, CACNG8, MSH5, DPY19L1P1, NEK5, EPB41L4A, PCDH11Y, NOS2P3, CCDC122, ZNF674, SCLY, MTPAP, SRGAP1, HNRNPA1P54, SUZ12P1, SPATA33, GTPBP10, HAP1

Transcription factor: ZNF544 (zinc finger protein 544)
